Organism: Mus musculus
Source: Mouse Genome Informatics, Mammalian Phenotype annotations of single-gene genotypes

Genes whose perturbation gives this phenotype (9):
- Apc (APC, WNT signaling pathway regulator): Apc<tm1Hsa>/Apc<+> PMID:10783317; Apc<tm1Rak>/Apc<+> PMID:16288217; Apc<tm1.1Klne>/Apc<tm1.1Klne> PMID:21996741
- Trp53 (transformation related protein 53): Trp53<tm1Tyj>/Trp53<tm1Tyj> PMID:11696456
- Fem1a (fem 1 homolog a): Fem1a<tm1Seno>/Fem1a<tm1Seno> PMID:26439841
- Cdx2 (caudal type homeobox 2): Cdx2<tm1Mmt>/Cdx2<+> PMID:10383162
- Mcm2 (minichromosome maintenance complex component 2): Mcm2<tm1(cre/ERT2)Scpr>/Mcm2<tm1(cre/ERT2)Scpr> PMID:17717065
- Smad4 (SMAD family member 4): Smad4<E6sad>/Smad4<+> PMID:16288217
- Stk11 (serine/threonine kinase 11): Stk11<tm1.2Rdp>/Stk11<+> PMID:12226664
- Msh2 (mutS homolog 2): Msh2<tm1Rak>/Msh2<+> PMID:10992298
- Pten (phosphatase and tensin homolog): Pten<tm1Mak>/Pten<+> PMID:9799734

Phenotype: colon polyps
abnormal tissue masses that protrude into the lumen of the colon and are tethered to the wall of the colon
Identifier: MP:0003269
Synonyms: colonic polyps
Parent terms: is a abnormal colon morphology; is a intestine polyps
